# Psc (Posterior sex combs) (part 1 of 2)

Organism: Drosophila melanogaster
Source: TFLink, small- and large-scale evidence

Targets (6505):
Ca-alpha1T, CG11523, nod, CG12214-RB, AsnRS, Ogg1, AcCoAS, CG30394, Pdk, sordd2, CG11127, CG6983, sowah, CG13896, Hr96, eas, gsb-n, nxf4, hfw, CG31998-RA, mRpS30, CG1142, CG3651, Nopp140, Srp19,
Bgb, Pgi, spt4, dup, Smyd5, Brca2, Fkbp14, prod, Wdfy2, CG17829-RC, CG4558, CG15706, boi-RD, smal, hbn, numb, CG16804, ssp3, Usp1, CHES-1-like-RA, Cdc14, CG45263, CG11050, Spn28Dc, CG5953,
Ip6k, CG1910, CG18507, wkd, vito, bys, CG15916, CG12343, lolal, barr, Grip84, CG5455, CG12877, CG13784, NaCP60E, aph-1, mRpL17, Ca-beta, hrm, sll, CG6398, CG14667, chrb, CG30414-RA, CG1927,
wdn, CG33170, CG10418, CG9922, CD98hc, Wbp2, Rrp42, zip, CG31188, CG33558-RA, Zpr1, CG12299, CaMKI, Sbds, mRpL39, pyd, by, Psf1, Reepl1, Dis3-RA, CG12010-RB, Rpt4-RA, Prosalpha4, kis, CG16974-RA,
unc-45, CG17855, Dci, CG13917, CG7379, CG14762-RA, ewg, senju, asl, mRpS11, SH3PX1, CG9003, zfh2, Pms2, CG13398, fl(2)d, CG42516, Boot, Xbp1, CG10947, epsilonCOP, CG31441, Drep1, Rab21, CG7970,
Dp, e(y)3, Ppt1, CG6236, CG7272, idc, CG1344, CG1103, CG31120-RB, kek2-RA, CG46318, vas, mRpL4, CG13893, RyR, ghi, Srp14-RB, REG, CG30115-RE, CG3703, CG45085, CG8089, CG9399, CG7029, Nca,
Vha36-1, CG41452-RA, Cks85A, CG17327, GAPsec, mahj, ix, CG33298, CG18599, H2.0, TAF1C-like, Shark, CG6428, CASK, CG10561, Mad, CG10324, Sin1, Naa15-16, SNF4Agamma, Arc42, beat-IIIc, CG4768, CG7130, Hsp67Ba,
Tasp1, CG11838-RB, mdcds_23070, Pus7, smg, CG42268, Rpp20, Xpac, sens-2, CG44249, CG18213-RB, CG17364, Dbp73D, SdhB, smo, CG7227, CG42554, CG8837, beag, CG10321, Sap-r, CG8004, CG15012, Lpin, Ir60e,
CG16854, kuz, Sec24CD, Fer3, CG17292, chn, CG31789, shu, CG9084, RpL29, MFS17, Kal1, Trxr1, CG5676, Rbp1-like, CG11777-RA, RpL11, Spx, Orc5, CG41099, Rilpl, ms(3)K81, fz2, Zyx, Ada2a,
CG8675, ds, CRMP, Dgat2, jar, futsch, DUBAI, CG44286, Gmer, CG33177, mRpL32, Sox100B-RA, RFeSP, PTP-ER, vih, nAChRalpha5, shot, Cmpk, BTBD9, CG1105, rdgA, RapGAP1, CG9782, CG2915, CG13506,
CG43954, Polr1E, LysB, Hex-A, Pdrg1, CYLD, Spindly, Pi3K21B, IFT57, CG7477, CG32458-RA, CG1965, CG13921-RC, CG42245, raskol, Mpc1, Dus1, Ald1, CG32813-RC, side-II, chk, CG34338, CG43845, CG10344-RA, CG13800-RA,
Nt5b, Lerp-RA, CG11700, Bx42, Rpt2, Glo1, CtBP, stet, dpy, Gadd45, MnM, Ubc7, CG8097, Rpn8, CG9044, CG11360, Appl, IleRS, exd, Sfp87B, fu, CG2218, Shc, Dgkepsilon, Sh3beta,
escl, CG30005-RA, Snoo, SecS, RpL40, Reg-5, HemK2, Mco4, CG8671, Grx3, CG13928, SP1173, g, CG14796-RA, aus, CG8176, chinmo, CheB93a, CG42711, retn, Doc1, CG7386, CG13991, CCKLR-17D3, Nemp,
CG3662, NetB, CG6885, fd59A, PIG-B, Rbcn-3B, kis-RC, ras, CG1416, Pvr, Prosbeta2, stai, Fum1, CG9986, Gfat2, CG13667, CG6685, CG4511, l(2)k09913, Ran, Vps4, anon-WO0172774.89, CG15211, mrj, CG8500,
Nipped-B, Mgat3, RpL5, CG6961, Cyp6a22, Mtap, nsl1, mol, Golgin104, Mst36Fa-RA, p8, sano, Kpc1, Mtpbeta, CG11095, Indy, Ets97D, CG6994, pigeon, CG17600, CG33056-RE, ru, Ing3, Exo70, CG18528,
CG13692, Poxn, bap, EloC, okr, nes, Pdcd4, Ythdc1, CG5611, mri, CG9945, Arp3, Rox8, CG13117, dor, CG13575, CG13625, CG6231, nero, CG31122, Deaf1, CG13560-RA, Grip163, Setx, CG32856,
Kr-h1, Rpn6, Sec3, rpk-RA, CG14693, CG9304, Cnot4, fkh, slmo, Alh-RI, Tak1, CG42450, alphaSnap, eIF2alpha, MTA1-like, luna, Non1, r2d2, Xpd-RA, Usf, Tsf2, CG14252, Bap55, CG13344-RA, ATPsyngamma,
ft, Prestin-RA, SP555, Jheh2, GstT3, Tfb4, CG6908, ACSL1, bnl, rib, CheB38c, CG46316, SdhBL, tlk-RC, alpha-Man-Ib, pcs, CG5986, da, CG12237, bip2-RA, Mks1, CG11551-RA, Hakai, vri, beta-PheRS,
gammaSnap1, Taf12, Kdm3, CG12863-RA, CG4239, SRPK, nesd, Ge-1, stl, Droj2, mdy, CG5715, Ephrin, Nepl8, CG7785, Dlic, Snapin, vfl-RB, RpS30, Spn88Eb, CG12929-RA, dally, CG34136-RA, S, cpa,
CG9135, lbk, Prosbeta1, Vti1b, scro, lin-28, ckn, pgant10, FoxL1, mRpL22, syndapin, Unr, CG5569, Grx5, CG7139, Fgop2, SRPK-RB, GLaz-RA, RabGGTa, Ada, CkIalpha, mRpS25, Ku80, boca, CG3436,
CG31126-RA, M1BP, DIP2, CG34313, CG8185, CG17786, Cep164, Ptp52F, so, Sec22, CG34308, tau, l(2)k10201, mEFTs, D1, nord-RA, Rnb, ytr, nolo, AP-1-2beta, SF2, Mur2B, CG32452, CG1764, Mps1,
usp, Ccdc56, CG14830, CG8043, Aats-lys-RC, GC1, eIF3h, tacc-RA, ct, MP1, CG12702, Ptp61F, dbo, mib1, CG4598, Unc-76, Rgk1, HnRNP-K, CG34199, dl, AdamTS-A, Rad23, CG14440, Ars2, Ncoa6,
Vps39, cno, Muted, Afg3l2, alphaTub84B, Irbp18, RpL27, mats, pros, H, rpr, Mlc-c, Mmp1-RC, SrpRbeta, beat-Ia-RA, CG4970, Eb1, bol, CG15308-RB, Ir60b, Sap30, RpS15, CG14244, CG11686, Hip14,
Rpn12, Gpdh1, Sirt4, RpL34a, cype, Tsp42Ea, Mob2, Ltn1, Try29F, ND-B8, CG2991, CG8788, LSm7, Dph4, Kmn1, Mcm5, krimp, Rab11-RB, Mio-RE, ND-B14.5A, CG32425, Tektin-C, trv, CG12024, CG44325,
egl, CG15912, tutl, LRP1, MED15, Rbp2-RB, CG6044, Kots, CG9360, Hmt4-20, ERp60, CG43389, Rcd5, Mau2, Naa60, gh06087, CG31673, InR, Tsp26A, CG32579, Galphaq, fdl, Vha16-1, Rif1, CG10516,
Cdc42, Ak6, Sem1, CG10948-RB, Eip63E, CG18428-RA, lola, Hat1, Pbp49, Dlip3, Act5C, Shrm, ERp44, Sf3b2, Naa20A, mRpS35, SCCRO3, MED9, Dr, HDAC6, Spase22-23, Art7, dbr, eIF1A, Ugt316A1,
iPLA2-VIA, JTBR, Sema1a, Spp, RhoGAP15B, CG42337, CG6126, CG31149-RA, CG30122-RB, CG3788, Fancm, elg1, Gmap, CG30099, Sod3, Tep3, Oatp74D, lig, CG7099, CG42542, Kank, Wdr62, Vps37B, CG4278, CG1620,
tapas, Ak1, CG9555, Bap60, for, Vlet, Hml, CG30156, CG12362, CaBP1, hng2, ND-AGGG, Ank2, CG9008, l(1)G0004, BcDNA.GH08385, CG4069, Su(P), CG31100, Blos1, comm2, Ccm3, I-2, Cyp4e2, MESR3,
Cirl, Caf1-180-RB, CG17019, Dg, B-H2, CG13623, CG15891-RA, TpnC73F, PIG-X, kal-1-RA, Not1-RE, Sfp24F, mtd, Aldh-III, sov, CG31140, CG8578, roq, RpS19b, betaTub56D, DPCoAC, EMC4, colt, CG42674, Snap24,
CG34001, Tsr1, CG17636-RA, insb, slv, CG31075, sax-RB, ArfGAP1, RpL15, Gyg, CG6695, spoon, CG16974, mTTF, U2af50, Syn2, CG9030, scramb1, Acbp1, PolrMT, cyp33, mRpL53, CG17211-RA, CalpC, CG5149,
wdp, CG9215, CG5196, Mvl, CG12617, Sf3b3, E(bx), RpL32, CG1896, CG42371, ChAT, CG11906, Sema2a, CG8446, Seipin, CG7394, CG9150, Mvd, OXA1L, CG9636, Dpck, Usp30, Lrch, ovo, CG8249,
Spn88Ea, CG42697, dlp, deltaCOP-RB, CG33679-RA, DNAlig3, CG42326-RD, HLH4C, Faf2, CG15120-RA, bgcn, CG40191, CG4291, MKP-4, CG7182, Pef, mtsh, Efa6, Paip2, RpL6, ppk, CG7453, tefu, CG11396, mRpS29,
DCTN6-p27, Tctp, Calr, alpha-Man-Ia, kuk-RB, l(2)dtl, mRpS14, beta4GalT7, Invadolysin, CG9674, CG9328, CG12182, shep, spag, vers, Spt20, mldr, put, Xpd, prd1, CG7408, ck, yellow-f2, mia, pes,
CG4455, CG4826, CG7523, CG34213, trc, Nadk2, olf413, rig, CG13751, Pex12, CG14696, CG43155, Phf7, D12, nrm-RB, l(2)k09848, Argk1, CG8237, TAF1B, p24-1, CG10859, CG31064-RE, arr, Tbcc, CG6583,
CG4820, CG8929, spn-B, Eip74EF, Svip, Coq6, CG3085, dpr16, CG3358, CG30379, dtn, fipi, CG14324-RA, pre-mod(mdg4)-N, CG43072-RA, SPoCk, lt, 14-3-3zeta, srw, CG9626, Alg7, spas, Pfrx-RA, CG31041-RA, CG14817,
yellow-g-RA, coro, pths, CG15628, CG10747, NetA, ab, jagn, pds5, Hsp23, CG8679, CG30103, B4, eIF3d1, GLS, Octbeta2R, lap, hyd, Aatf, ND-75, ich, eIF6, TfIIFalpha, PolE4, CadN,
TRAM, CG45092, 18w-RA, CG17691-RA, Vha68-1, Meics, vari-RB, ND-B18, fbl, tfc, Pex19, Phae1, CG11052, a6, Best2, Grip, CG18547, CG4293, Pld, CG42374-RA, eEF2, Cpr, CG8501, CG4080, sbr,
CG2852, CG1622, CtsB, Cenp-C, Vsx1, CG13064-RA, CG12091, MFS14, CG6482, CG17735-RB, tea, Idh3b, cnc, RpL35A, mora, CalpA, Tsp96F, Hsp70Ba, Hmbs, CG32091, maf-S, CG11839, PIP4K, Dscam1, CG11537,
Srp9, syd, CG42402-RC, kek5, CG9175, ec, bip1, CG12879-RA, l(3)82Fd-RB, Tpi, Noa36, exp, Pli, CG11353, CG43102, VhaAC45, retinin, CG9663, l(3)87Df, gny, c(3)G, grnd, CG6761, Rab3-GAP, Septin1,
Pomp, U3-55K, CG17652, CG17721, ana, Coq2, Pex7, Sema5c, Nthl1, Ufl1, Past1, RpL31, CG7536, Srg3, tw, Oga, ash1, E(spl)malpha-BFM, CG13894, Gga, CG14907-RB, HIP-R, Fpgs1, Tep4, CtIP,
Dmtn, par-1, CG10177, tio, Pino, dgrn, eya, p38a, Trx2, Gel, Cyp6a16, CG11085, Hus1-like, CG42313-RA, brk, Gip, Vps26, CG33047, tty, CG9114, Alg3, CG7920, eff, Nph, Chro,
bocks, His3.3B, Nhe1, BubR1, Tom, CCHa2-R, CG5445, svp, aln, AlstR-RB, CG34012-RA, CG11138-RC, Flo1, Cyp6a23, EloB, Dyb-RC, disco, CG32428-RA, HP5-RB, gry-RB, CG17385, CG8778, Pde11, nmd, Vps16B,
Lcp9, side, Vha44, CG14207, CG9240, Echs1, CheA56a, Polr2D, lds, jb, CG10517, CG42512, sordd1, mfas-RO, CG7987, CG13912, Lst, Cp110, Sce, Su(var)3-9, TTLL4A, Karl-RB, Hem, Liprin-beta, CG9300,
CG17078, Utx, Oatp30B, Dh44, CG6316, nclb, mfrn, CG5346, mfr, CG6294, plexA-RB, Nnf1a, Sec15, CG34126, YME1L, Usp15-31, CG34148-RA, CG31064, Plod, CG4627, mEFG1, Pex13, ttm50, unc-119, Grasp65,
CG32276, CG4789, frj, Slbp, Tob, CG34150, CG14036, CG30387-RG, Trax, CG14036-RA, Vamp7, mRpL12, CG12211, RpL35, yellow-h, Ubc6, CG2909, byn, Tim17b, lawc, CG6479, CG7806, CG8927, CG31759, SmB,
CG17090-RA, Abcd3, hdm, nvy, Zdhhc8, CG3040, Zfrp8, CG7582, Dph2, CG17145, l(3)82Fd-RG, grsm, CG13014, orb-RD, Targ2, CG14207-RA, CG12128-RA, CG6163, mRpS7, CG5214, HUWE1, Dll, Tim17b1, CG13366-RB, CG14710,
CG17648, CG11638-RA, Spn55B, retm, CG8366, RhoL, AspRS-m, eIF4EHP, ref(2)P, Girdin, CG14990, Cp110-RC, CG12746, Taf6, pug, AP-1gamma, Syx16, CG17816, CG11456, toc-RF, DCTN1-p150, vir, Hnf4, Usp7, Trl,
Srrm234, dnt, Yeti, cic, Ras85D, CG42536, CG34107, CG11885, sun, velo, Patj, Cont, DAAM, dmGlut, CG42680, CG12338-RA, Top2, fray, TfIIA-L, Rm62, CG33695, Cand1, pelo, CG31033-RB, Gnptab,
CG12851, Mtp, CG13101, CG43192, rdo-RA, BtbVII, CG15877, cdi-RA, Pde9, ClC-c, CG17249, mRpL19, TTLL15, MED31, agt, RpL39, CG31220-RA, Tango10, Use1, asf1, Ctr1A, caps, Unc-115a, tna-RB, Su(Tpl),
Sf3a2, CG11629, flw, mRpL48, CG13627, Max, CG6454, Svil, Nt5a, put-RA, CG33523-RD, Rrp6, Tnpo-SR, Src64B, CG14322, CG5646, CG14435, Hexim, CG17838-RF, AspRS, kraken, SmD2, CG4282, Polr1B, CG15561,
CenG1A, cpb, RNF220, CG14372-RB, su(sable), S2P, CG33981, CG10565, tef, RhoBTB, CycH, Ipk1, Acsl, casp, CG10914, Cap-G, AQP, Cipc, Oat, Rab7, kermit, pigs, CG18262, atl, LPCAT,
CG17032, vvl, CG5292, bmm, CG32772, CHMP2B, CG13050-RA, APP-BP1, Sting, Acat2, CheB42a, Sik2, CG32066, CG45086, Poc1, eIF3l, TTLL4B, CG12325, thoc6, CG15236, CG34005-RA, sicily, m-cup, plx, CG3719,
E5, cuff, CG11839-RA, lobo, UBL3, CG9706, Tina-1, Cdk12, Hrb87F, CG2841, sta, brwl, HemK1, CG3862, Pfrx, HPS4, CG5116, Mst85C, CG32141-RA, spidey, CCHa2, Atg5, wac, BcDNA.GH03108, casp-RB,
CG3842, XNP, l(1)G0196, CG4496, CG13045, klu, Aef1, COX8, Oscillin, Snx17, Elys, CG4390, Socs36E, CycG, Tbp, CG3955, Cypl, CG5114, kek2, MtnA, Mtr4, Cpsf160, xmas, Ntmt, CG42741,
Hr4, tant, RpL34b, beat-Ia, feo, Lk6, CG5199, CG15609-RE, CG17746, CG32473, Arts, CG6891, Sap47, Mmp2, RpL37-1, CG11963-RB, CG12848, p130CAS, RpS13, RpS2, hoip, bs, CG34250, gas, tai-RA,
htl, CG17370-RC, ana2, CG17734, Polr2I, kri, CG14764, lmgA, CG8861, CG15347-RB, CG31224, CG4199, CG12057, bbx, CG3655, mRpL18, CG42535-RA, Gdh, CG5787, RpS16, RN-tre, Gas41, Reck, SF1, Orai,
Tnpo, Tre1, egh, Arp2, CG8569, poe, omd, BthD, pkaap, dmt, CG31123, Atox1, CG31342, Vta1, CG32016-RC, Ras64B, Rrp47, Mgat2, emc, CG42699, sei, CG11257-RA, D19B, Tango14, CG5828,
Alp9, dpr17, kairos, CG6984, CG15905, nkd, Pka-C1, MED23, CG17068, trio-RE, Tsen15, mthl7, Kat60, PIG-C, CG3225, CG17568, CG17508, scaf6, Ube4B, Imp, CG10057, ninaG, CG31436, IntS8, Mcm10,
CSN6, RpS20, pall, CG11110, ana3, ClpP, Coq10, wupA, Cul3, CG32221, Mi-2, ari-1, fng, eEF1beta, CG17838-RE, Pp1alpha-96A, Glyp, CG34370, Rab14, E(spl)m2-BFM, CG10165, dnr1, CG15653, CG33932, Nup35,
MCPH1, CG12213, CG14591, Hmu, CG16936-RA, Or9a, lab, CG13339, CG17883, tzn, myo, l(3)82Fd-RJ, Taf11, CycH-RA, RIC-3, CG1637, CG11597-RA, vls, Pgd, BcDNA.GH07466, ND-MNLL, Idgf6, Snx16, glo, Brr2,
CG1316, Dek-RC, Scsalpha2, CG14907, CG8401, CG6928, CG4887, RpS5b, dpr12-RB, alpha-catenin-related-RA, CG10340, CG3552, snRNP-U1-70K, mthl1, fd96Ca, ph-d-RB, TM4SF, ntc, grim, Nup43, Slh, Nup75, CG11200, Sf3b6, HDAC1,
mthl9, Ets96B, Vha55, tej, qkr58E-3, CG6418, JhI-26, mbc, dmpd, Hr38, Rab8, Atg14, CLIP-190, fal, CG12783, mindy3, CG11248, CG14990-RA, Nhe3, pygo, CG18065-RA, fok, CG32547, Mgstl-RA, CG6443,
Pgant1, CG5043, wcy, ttk, CG5805, Tgi, red, SCaMC, eIF3b, FASN1, inc, Pis, CG42813-RA, CG33082-RA, CG18870, Sxl, Cdc7, CG4615, CG10011, Alhambra, CG18135-RC, Pif1, CG8531, Exo84, CG9917,
unk, Ptip, RpL27A, CG17337-RA, Mkk4, Rbbp5, mRpL34, CG1236, Fdh, otk, CG14442-RA, CG10581, Larp7, Su(dx), CG30051-RC, Thor, cysu, CG42388-RF, mav, ncm, vib, CG16970-RA, Duba, slx1, Prp18,
Git, Sbat, btz-RB, Ttc7, Usp32, mGluR, Uba1, ND-20, CG13560, CG30324, CG32108-RA, egr, Eaf, lmgB, Apt1, raw, Drice, CG44532, CG3500, Snx6, Usp5, Ack, ATPsynF, CG3226, babo,
CG17625, CG17207, CG42445, CG32700, esc, ATPsynE, CG7565, Vti1a, Sec63, UbcE2M, emp, kst, CG43759, CG15362, Tfb1, Arpc3B, Atac3, BuGZ, CG34355, CG6833, CG45089, Osi8, CG3632, CG6707, Pp2A-29B,
CG32576, Mybbp1A, mh, mus201, CG11714, gft-RB, mRpL43, CG5510, Cpr12A, CG7685, CG12128, Dad, CG2269, CG5653, CG31751, Ugt303B2, lute, CG33260-RC, PIG-U, beta4GalNAcTA, UQCR-Q, Art8, CG7255, RnpS1, faf,
CG3777, Paf-AHalpha, Akap200, Fkbp59, Smug, Shawn, PAPLA1, Fkbp39, CG3168, CG5104, trx, CG42535, Set8, Nrt, ox, mRpS16, CG1582, CG31287, CG7824, PolZ2, moi, Rassf, CG9967, HisT, mei-P26,
CG14805, stas, hig, Mesh1, PRAS40, Gmd, RhoGEF64C, CG11920, msl-1, sina, CG12816, Coq8, 3, CG6325, slgA, Pgam5, DNAlig1, VhaAC39-2, Tsp3A, CG6001, IM18, CG34229, Creld, CG12730, gpp,
Tsp39D, toe, Hexo2, CG15347, CG4860, CG14764-RB, grk, Orp8, CG12828-RA, Ance, dikar, CG15460-RB, CG33017-RB, SoxN, bcd, Sirup, CG13921, Sfmbt, CG42724, CG32767, CG11597, dos, Trax-RB, CG42819-RA, CG10931,
osi, spg, CG34318-RA, Act42A, CG6511, Ugt49B1, Tbh, Tm1, Zasp66, uif, Pdp1, CG8668, CG42238, 18w, CG2246, CG3253, CG15765, Nmdar1, CG11145-RA, slou, CG13319, Tes, Bub1, ben, CG16721,
Atu, Npc2a, CG31793, hkb, CG33158, CG32133-RA, Ero1L, P58IPK, CG4831, CalpB, CG18170, esn, Wdr92, CG13630, Rab23, Tcs5, CG33171-RE, mthl2, Prx6a, Cad87A, stx, Sgs3, Panx, CG31678, CG15771,
Drsl6, CG12617-RA, Nlp, cutlet, Inos, CG34359-RC, RanBP3, CG46281, CG34021, C15, M6, wde, Plp, Hmr, CG15803, Nap1, CG1024, CG17343, nAcRbeta-21C-RB, Stip1, CG31688, ush, Tbc1d8-9, Inx6, CG13148,
NFAT, CG40045-RA, enc, wcd, stck, l(2)37Bb, HPS1, CG14408, Smg6, CG46301, Uck, 7B2-RB, P5cr-2, CG15365, CG4440, p, mad2, S6kII, Cph, Ctr9, Rpt6, BcDNA.LD22679, CG7049, Sln, wrm2,
Dhx15, Mppe, Tbc1d22, nuf-RB, TfIIA-S, jet, CG1809, sm, Pex23, Zip48C, CG31516, Nost, wge, msd1, Zfrp8-RA, Cam, Cyt-b5-r, Orc2, CG11414, CG7518, Mlc2, CG12268, Spt7, Cbl, eIF2Bgamma,
Sec20, Rbm13, Rab39, CG42260-RA, Eps-15, CG33067, Sos, CG14275, Lac, Caf1-180, CG42361-RA, Vhl, CG31495, dnk, CG1703, kkv, mtTFB1, CG10853, Cyp310a1, Ctf4, Rpn2, PRL-1, Tomosyn, Dbp45A, Gpo1,
Ser, Srrm1, Vps35, BckdhA, CG33493-RA, bwa, twr, mle, Dp1, ReepB, bdg, Tet, Ubi-p63E, CG8160, CG3038, mRpL11, Gbeta76C, fbp, gzl, CG7071, Pfas, cdm, MRG15, CG4596, peb,
Ulp1, Jasper, Ahcy, eIF4A, Ccz1, CG3008, CG31619-RB, CG8834, CG32225, Atg6, Agpat3, CG34299, Ciao1, CG43293, wake, rad201, CG3808, Ndfip, Btnd, a, sut4-RB, svr, CG7376, Epg5, vap,
dlt, COX7C, CG16989, Moca-cyp, unc-4, CG32813-RD, Vha68-2, Vps28, CG16717, wrd, CG11776-RA, dah, tum, Sar1, Arp5, Mdh2, CG14135, ND-ASHI, CG44428, Mmp1-RD, CG12112, mRpL16, RpL24, Cyfip, htt,
CG13605, Agpat1, RpL4, px-RC, ftz-f1, CG5359, CG30427, AIF, Ak3, CG31367-RA, CG42613, CG3939, CG42380, CG13806, EMC6, nSMase, CG1951, LeuRS-m, Nt5c, Polr2J, CG4281, CG5447, mdu, kug, ssp2,
scaf, CG13204, CG42324, Idgf2, Dolk, CG13667-RB, Cht2, Slc25A46a, rumi, Ns3, rdx, CG13305, Sps1, E(z), SdhC, kkv-RC, HDAC6-RB, fab1, Caf1-105-RA, elm, dUTPase, swa, puml, Spf30, jp,
Tsen34, Mo25, exu, PolG2, U4-U6-60K, BcDNA.GH09358, Mnt, ari-2, ps, Ttc19, CG8155, Magi, CG42819, MrgBP, CG8020, msi, NijB, CG33170-RA, CG4660, Tom40, Atf3, drongo, Arfip, RpL12, lwr,
trus, AMPdeam, CG9344, CG14786-RA, Nufip, Ets21C, Vps20, Pi3K68D, awd, lilli, CG31287-RA, mars, CG13086, CG30427-RC, Usp2, TMS1-RA, Pal1, Lztr1, Hrb98DE, CG8026, Chc, Rpp21, or, Irc, ADD1,
SkpB, CG3407, alphaCOP, RpS10b, Haspin, CG14339, THADA, msk, CG16986, EcR, Mdh1, Drgx, CG14270, ATPsynCF6, Cap-H2, CG15536, CG15390, Smu1, Arc1, Ho, KrT95D, GatB, RpS28a, mRpS18A, CG3919,
Zasp52, Cdk4, RhoGEF3, nmo, PolE2, Dref, CG17127-RA, rhea, CG14442, Gale, heph, CG14671, shn-RC, Sas10, lectin-22C, Gk2, rdgBbeta, RpL17, fzr, Tapdelta, Atg18b, Ogdh, Nop60B, Ciz1, CG15892,
CG15653-RA, spel1, CG15611, alpha4GT1, CG7488, nonC, oys, NAT1, Sema1b, SerT, dmrt93B, CG42379, UbcE2H, Dlip2, Rb97D, Sfxn1-3, CG32147, nab, a10, Thd1-RA, CG42286-RA, Smyd4-3, brn, run, sced,
mei-S332, TBPH, CG14483, Gs1, FucT6, Lasp, fln, Rab35, Vrp1, CG14795, aux, CG12765-RA, SsRbeta, CG34315, CG18135-RD, Det, Fer1, CG7903, Ubc4, c12.1, Ipp, CycE, TppII, Cpes, CG7006,
RpL7A, CG8600, Not1, PQBP1, unpg, ClC-b, p38b, Ubqn, CG30122, rb, Graf, Fcp3C, Taf13, Tis11, CG43319, chif, CG30096, Etfb, GstT2, Myo31DF, CG11444, ArgRS-m, TFAM, Alms1a, CG8132,
CG34398-RA, zf30C, CG8204, p53, CG9799, CG45428, hpo, lectin-28C, Tpr2, CG10959, Chrac-16, CG33260-RB, lin, CG14646, GatC, Chd64, CG8298, CG7239, bur-RA, galectin-RA, mid, Polr2L, Mnr, foi, CG13287-RA,
Egm, Spase25, mRpS6, Ctps, CG13760-RB, B52, CG11872-RA, Ntf-2r, Cubn2, CG6933, Dpm3, Slip1, pad, CG32473-RB, CG18815-RA, l(2)SH0834, sol, Pak3, wapl, rnh1, noc, CG33256-RA, Mkp, Gapdh1, Capr,
p115, CG42458-RA, WRNexo, alc, Atg2, CG5112, IntS2, dgo, nej, CG12547, Su(var)3-7, FER, l(1)G0289, obe, Hacd2, CG7556, CG11975, RAF2, Fer1HCH, CG11562, Vha26, CG13676, CG4707, Prosalpha6, CG11586,
CrebB, dind, upSET, CG11779-RB, nw, CG1738, CG6901, tamo, CG8728, NtR, Galphai, Camp, CG9896, tmod, PIG-Wa, LysX, porin, Fer2LCH, VhaM9.7-a, CG3308, Lap1, MTPAP, Nagk, nito, CG11271,
CG34213-RA, CG4119, mRpS21, mtgo, CG14324, CG1671, wor, Acn, mRpL3, Snx3, frtz, Efr, sty, OstDelta, RhoGAP19D, Vml, CG6689, rgn, CG13585, nAChRalpha1, solo, CG8312, CG30279, zetaCOP, PH4alphaEFB,
CG8173, L, DCP2, CG7509, CG30089, JMJD7, CG9775, Ack-like, Nuf2, Adk2, E(var)3-9, Ddr, CG2211, CG2147, CG43658, SkpA, RhoGAP92B, CG5886, CG31041, CG5535, Mcm7, LanB1, Pih1D1, Hap40, Srp14,
Nep7, RPA2, kek4, mun-RB, Su(z)2, CG15701, CG32521-RA, CG10344, Polr3C, CG30001, CG1636, Eaf6, CG13603, Opbp, CG14200-RA, CG6465, RpLP2, CG3045, vtd, RluA-2, Awh, htk, Alp12, CG6791, Nup54,
mei-P22, Ranbp16, upd1, Chchd3, Drep-2-RC, CG10898, emb, pira, CG3909, nonA-l, GstE14, CG30120, sp3, Acsl-RA, AIMP3, CG1463, CG4360, mthl14, Kyat, CG3198, mtSSB, botv, Atpalpha, Nct, eIF4H1,
Rnp4F, Diap2, CG11076, Sucb-RA, TfAP-2, sick, SMC5, CG34347, mTor, Gk1, AP-1mu, AGBE, CG33632, Pk92B-RC, CLS, RecQ4, CheB42c-RA, Ark-RB, Rpn13, EMC8-9, Xrp1, CG10543, CG12676-RA, Targ3, HDAC3,
Polr1F, SREBP, Uba3, KdelR, MED8, CG5793, CG3104, sel, IntS3, Bin1, Vav, magu, CG32832, Egfr, Nup358, ssx, nrv1, elfless, ire-1-RC, ImpE2, drongo-RC, PMCA, SMC3, CG5554, yata,
ND-B14.7, CG18213, CG4882, CG42748, CG4872, mRpL54, CG34005-RB, CG7382, CG12213-RB, Samuel, Rme-8-RA, GstE2, CG2159, zuc, CG10948, Ipk2, Dok, CG15891, CG34376, CG5134, asun, Kpc2, CG2972, CG34005, Not11,
CG3091, CG13776, BcDNA.GH06717, Fis1, Galphao, qtc, lok, CG33017, vsg, Myt1, Obp49a, ecd, CG12576, CG13775, Rheb, TBC1D23, SAK, Evi5, Jra, Taf10b, Dd, SmD3, CG3902, MFS15, HP5,
CG45002, Doc3, TfIIB, CG10333, Ssu72, CG1632, CG13077, ND-PDSW, CG10576, bora, tkv-RA, Snx1, ap, uzip, if, RpL41, simj, woc-RB, sns-RA, Trc8, ND-B22, btn, CG5853, cue, RpS25,
CG42671, peng, CG15465, CG2225, RpS3A, yem, CG2076, Maf1, Cap-RA, ogre, fra, vig2, ome, Rpn5, Top1, CG9992, Rpp30, Gs1l, Alh, CG14042, lark, RpS14a, Spc105R, CG12279, CG2202,
COX7B, Arl2, MED22, EMC10, zld, gudu, CG12708, bc10, fz4, ATPsynD, CG14005, vg, CG15160, CG4230, cn, RagC-D, vig, Hydr1, CkIIbeta, CG14630, tey, tou, abs, PP2A-B'-RK, udd,
milt, CG17107, prd, CG15141, Ask1, NitFhit, Alg9, CG4853, Pde6, CG9107, CG17570, Pglym78, alpha-Man-IIb, Nlg3, form3-RA, Sc2-RA, CG8818, l(2)not2, Mul1, CG3618, tin, CG15386, CG13252, CG14408-RC, CG32626-RD,
CG31063, CG34212, Pisd, CG44355, her, ATP6AP2, ORMDL, AIMP1, btd, Pen, sbb, LRR, PAN2, Prx2, Gbeta5, Pabp2, CG34348, RpS14b, CG8079, polybromo-RA, CG1371, CG14989, dpr17-RA, pdm3, uri,
CG14969, CG2116, RpL19, Fmr1, MESK2, Asator, CG11699, CG5390, CG17574, CG3156, CG4806, plu, Sply, mbl, Pgant2, Coq9, RpL7-like, Ada2b, Rac2, CG8243, AOX1, PolA1, DNApol-epsilon, DNApol-epsilon-RA, hd, rdgC, CG32022,
Fim, Cftr, Pus1, CG3520, CG17646-RA, Ppat-Dpck, pcx, Pep, RpL38, l(3)82Fd-RQ, Spag1, trn-RA, Fim-RD, Sil1, ric8a, CG33791-RB, TfIIS, CG32473-RC, nAChRbeta1, MRP, CG2694, Taz, Gasz, bl-RB, CG40045,
hh, CG4022, CG17562, RpL21, l(3)80Fg, hiw, Orc3, Marf1, Cdk2, rad50, l(3)05822, Schip1, CG15375, CG10249-RJ, Ac76E, Jhe2, Tpc1, Tap42, Iru, AhcyL1, Cyp6a8, CG14450-RA, MCTS1, CG9806, Sod1,
cta, Myo10A, Cdc2rk, Gr63a, Zip102B, Spf45, Fuca, wun2, drm, comm, nord, E(spl)m3-HLH, salr, CG12828, Vha100-2, CG32982, CG11267, Axs-RB, sws, rols, CG33111, Hsp26, eEF1gamma, CG8229, Liprin-gamma,
Vps2, stmA, CG9331, Dek, Ercc1, CG15073, CG15784, PhKgamma-RA, sns, mus312, Pax-RF, Naa80, Nepl4, CG30381-RB, scny, hb, dro6-RA, CG34164, CG41378, Chi, Ace, kat80, Vm32E, CG18135, snama,
Rexo5, CG42526, mld-RA, Prp8, CG16971, CG2186, CG14755-RA, bib, Pex3, PCB, Smox, und, Cp190, Khc-73, CG5835, sca, pyr, Ilk, l(3)73Ah, 1, sli, CG31720-RA, CG17691-RG, Hecw, aop,
Larp4B, RpL7, CG10433, Prosap, prominin-like, Oda, CycB, Trs20, rho, SRPK-RA, twz, Acf, Klp67A, lz, CG43736, CG14829, CG14545, CG9016, seq, Ank2-RH, CG15118, CG33272, NijA, CG11071-RA, isoQC,
CCT4, Pp2C1, CG9265, Rrp46, ZnT41F, hang, mRpS23, Prosalpha5, CG14879, CG4975, pita, CG46280, mip130, Rrp1, Drep4, Ravus, REPTOR-BP, SERCA, CG30015, Ubr3, 4E-T, sba, kis-RA, RpL23A, trio,
swm, CG7772, Cnx99A, Sec8, CG42382, Stt3B, CG7369, gbb, homer-RB, Herp, CNMaR, Psa, Dis3, Ten-a, deltaCOP, Adss, Pldn, Nelf-E, Polr1A, lva, CG7720, CG8064, Dora, Moe, alien,
CG17508-RA, wds, Cep135, Gug, CG12077-RA, CG8289, Pvf2, tsr, org-1, eIF4G1, Spn, Ttd14, brun, stg, Dcr-2, C3G, CG6959, Gbeta13F, p120ctn, gogo, PIG-Wb, eIF3e, Keap1, l(3)L1231, Fur2,
blow, CG14195, BcDNA.GH07921, ppk12, Archease, RpL36A, Jon65Ai, Mef2, sea, Bre1, CG12499, mask, DIP-eta, CCT7, sl, spin, PheRS-m, Synj, CG11178, SLIRP2, Polr1D, CG16888, scf, l(3)82Fd-RN, CG12236,
danr, upd2, AP-2alpha, lqfR, ergic53, ND-15, GLaz, CG14711, CG7791, wwk, SMC1, Trp1-RB, AP-1sigma-RA, CG32741-RA, CG4497, shtd, RpS6, Edem2, CG11049-RE, barc, CG3744, CG11398, Dhc36C, msps, gry,
Papst2, CG4238, mts, Dus4, Sdc, RpS29, wb, fw, CG31337, TrpRS, ash2, CG11844-RB, eEF5, CG4042, CG3609, CG11352-RD, Yip1d1, Mocs2A, pnr, Scm, Polr3A, Glut4EF, Corin, Rs1, CG14411,
CG8010, RpL26, CG1663, mirr, Tig, CG18656, Prp40, CG10445, Spn-RA, eIF2B-gamma-RA, Wnt5, CG8206, CG6962, pon, Khc, Tmf, CG30059, kuk, CG4593, mRpL27, CG2906, Phk-3, BcDNA.LD34475, nAChRbeta3, Cdc16,
Lmpt, CG17612, tweek, Tom7, flfl, spi, east-RB, CG15335-RB, CG13334, CG15117, CycD, Pits, mim, pps, Stlk, CG32647, mip120, CG2224, Gnpat, btn-RA, NHP2, PGRP-LA, chm, Hen1, fj,
CG5478, Alr, Remo, Idi, atos, Sgt, CG11859-RA, Tsp42Ed, IntS14, RpS28b, Glys, CG31370, Ant2, CG3364, EMC5, Sac1, CG33995, CG5439, Ref1, RhoGAP15B-RB, Bmcp, CAHbeta, CG5151, CG31635, gprs,
Smyd4-4, PIG-H, Sdr, CG31195, Cf2, Mtch, corto, Golgin97, CG16890, CG11168, ScpX, CG1146, CheB93b-RA, CG32428, CG3163, LSm1, Nxt1, mRpL27-RA, caup, CG5937, CG43689, CG12986, Drl-2, Ubc2, opm,
Vps33B, CG44625, CG2201, tmod-RA, CG4612, CG1575, IleRS-m, CG5135, Golgin84, CG8516, Ugt36D1, Aduk, TP53INP, Pde8, CG7849, Mocs2B, Six4, trem, saturn, Alg2, FeCH, ATP8A, CG12104, CG3726, Polr2H,
CG14257, l(2)k14505, CG7044, Nadsyn, CG8620, Rbp, CG32452-RB, bun, Eip75B, Xpc, Rop, twin, Plc21C, E2f1, ND-B12, RpS27, CG8915, wuho, CG17834, CG10927, Rim2, Eph-RC, Aldh, CG16953, Sfxn2,
RpL28, sgll, Pez, CG11674, Ehbp1, lace, CG5608, imd, CG15404-RA, mei-217, Sirt2, Snap29, Es2, TTLL5, Taldo, CG17319-RA, sqh, CG12863, CG8180, CG5880, Trf, CG14220, yellow-g, lbl, Nrg,
Set1, CG14645, Fili, FoxK, vtd-RA, l(3)82Fd-RM, CG13501, CG15533, CG43814, cnn, Bap170, CG44139, tws, GMF, su(w[a]), CG9332, Mur18B, CG15111, CG17754, cact, CG45049, trio-RA, CG1492, snf, pippin,
CG10470, CG2321, mRNA-cap, SmD1, fra-RA, Lst8, spri, CG11279, Dpit47, Atac2, HINT1, Rbcn-3A, amon, CG2656, 14-3-3epsilon, Pdk1, Roe1, Sld5, sra, Dys, jdp, Lnk, prg, Psa-RC, jbug,
Sox102F, Nedd4, CG13760, mesh, CG11858, mamo-RC, PolI, CG32813, CG1835, Syt14, Rab11, wg, Paics, CG7707, skl, eyg, CG6847, COX7A, fax, CG32473-RA, CG10431-RA, Nup188, Atg3, sdk, Tret1-1,
CG7997, CG33217, cmet, CG1998, repo, dom, Dpm2, CG32071, CG42271, CHKov2, GstO1, eIF3c, CysRS, katanin-60-RA, Septin5, RpL30, CG14353-RA, sima, dpr12, CG9609, CG7600, CG14650, toc, mkg-p, Aps,
CG31125, MESR4, Tim23, tank, CG11417, Cip4, CG3610, CG12159, CG4610, bam, Tim22, CG31974, psq, CG14210, Bet1, eIF2Bepsilon, Pax, CG5281, Sdhaf3, Mfe2, Lrpprc2, CG11679, CG31998, Mkrn1, Mdr49,
CG34021-RA, esg, CG32264-RE, Ide, mRpL13, CG13300, mRpL2, YL-1, gt, CG12950-RA, cher, asrij, CG30338, RtGEF, CG13907, CG10347, hop, Clic, cu, mRF1, CG13484, Mbs, Pss, Cpr11B, eIF4E6
